tyrosyl-DNA phosphodiesterase activity
Danio rerio, Gene Ontology annotations

Catalysis of the hydrolysis of phosphotyrosyl groups formed as covalent intermediates (in DNA backbone breakage) between a DNA topoisomerase and DNA.

Identifier: GO:0070259
Parent terms: is a phosphoric diester hydrolase activity; is a catalytic activity, acting on DNA
Child terms with annotated genes: 3'-tyrosyl-DNA phosphodiesterase activity (1); 5'-tyrosyl-DNA phosphodiesterase activity (2)
Aspect: molecular function
Evidence codes: IDA direct assay; IEA electronic annotation

Genes annotated directly (2):
- tdp2a (tyrosyl-DNA phosphodiesterase 2a): enables, IEA
- tdp2b (tyrosyl-DNA phosphodiesterase 2b): enables, IDA PMID:29574079; IEA

Further genes annotated to more specific terms (1):
- tdp1 (tyrosyl-DNA phosphodiesterase 1)
